up LS 3min LPS vs ctrl RAW264.7 macrophage (Mouse) [20222745]
Mus musculus, Enrichr library SILAC Phosphoproteomics

Study: PMID:20222745
Set type: proteins whose phosphorylation changes after a perturbation
Resource: http://amp.pharm.mssm.edu/lib/keacommandline.jsp

Genes (99):
Chd4, Canx, Mta3, Ercc6l, Arhgap30, Kpna3, Fkbp15, Lig1, Ndrg2, Hipk1, Eif5b, Pdia6, Knop1, Rnf20, Dis3l2, Azi2, Arglu1, Tfdp1, Arhgef6, Gpatch2, Gtpbp1, Ddx55, Ppan, Bclaf1, Pa2g4,
Pdcd4, Ap3d1, Lcp1, Ppp4r2, Htatsf1, Nucleolin, Pdpk1, Hnrnpu, Fam76b, Wee1, Eif2s2, Eif4g1, Srrm2, Eif4b, Ripk2, Ccnl1, Arhgef1, Myh9, Ythdc1, Cdk12, Rbm19, Med24, Lrrfip1, Srsf11, Mcm2,
Tfg, H1f4, Eif3b, Kbtbd11, H1f5, Dync1li1, Nucks1, Abcf1, Nipbl, Prrc2a, Cit, Hnrnpa1, H1f3, Nkap, Npm1, Ybx3, Ddx46, Map4, Psma3, Srrm1, Gnl1, Hp1bp3, Plekho2, Wdr26, Dnajc5,
Uba2, Eif3j1, Clns1a, Pi4ka, Lig3, Pgk1, St13, Nek3, Nop56, Fth1, Birc6, Larp1, Eps15, Fnbp4, Chka, Afdn, Rbm10, Sde2, Cap1, Map3k20, RP23-306D20.2, Hnrnpd, Nvl, Dnajc2
